Transcription factor: ZNF816 (zinc finger protein 816)
Species: Homo sapiens
Database: ChEA3 tissue library, ovary
Content: genes co-expressed with the factor in samples of this tissue

Co-expressed genes (300):
ZNF845, ZNF468, ZNF701, ZNF726, ZNF600, CAPZA2, MFSD8, TRUB1, RBBP9, ATG5, ANAPC16, TM9SF2, ZNF184, ZNF702P, ZNF808, METTL25, SYPL1, FRS2, SEPTIN2, CARNMT1, DSTN, GSKIP, ZNF410, ZNF449, TMEM135,
SOCS6, ZNF649, PPP2R5C, VPS35, NCOA4, ZNF880, TMTC3, ALDH18A1, ZNF680, RWDD4, PTAR1, TWF1, STXBP3, SRP9, PRKRA, RMND5A, REEP3, ARFIP1, IDE, FAM204A, PDIK1L, ZDHHC2, LAMTOR3, HSBP1, CD46,
ZNF441, CMPK1, DRAM2, COMMD8, DLD, RAB18, DCPH1, AP5M1, ZDHHC20, FOXN2, CFAP97, ZNF138, UBA6, ZNF543, CEPT1, DNM1L, SCP2, XRCC5, IFT52, API5, C3orf38, MFF, ZSCAN16, PCYOX1, FASTKD2,
CDC42, ZNF879, RNF170, CIBAR1, CHMP5, LIN7C, ZNF322, FASTKD1, NT5DC1, GLO1, SRI, BAG5, BNIP2, TMED2, PYURF, RFK, PIGN, CAND1, GNAI3, GNG10, ZNF268, ANXA7, VEZT, ASNSD1, ITCH,
WASHC3, ZNF271P, ABCD3, SPIN1, CLIC1, CLTC, ZNF525, CASD1, PRDX3, CTNNA1, ZNF813, SC5D, RINT1, LEPROT, PCNP, TAF13, NCKAP1, ZNF160, CALM2, MOB1A, ZNF610, COPS4, GPR160, SHOC2, XRN2,
SP3, ZMPSTE24, UBE2Q2, RLF, TADA1, ZNF28, CCNC, GNPAT, MRPS10, PON2, TMEM50B, APPL1, SLC30A9, MFAP3L, PPA1, YIPF1, SF3B1, BTF3L4P2, AP1S2, CUL2, TMEM230, VPS26A, SPAST, ADAM10, TMSB4X,
TRAPPC13, UHMK1, SGCE, GABPA, TXNDC12, FAM120AOS, SCAMP1, TMBIM6, ZNF606, CPSF3, VRK2, RNF13, NDRG3, MRPL19, ORMDL1, SREK1IP1, ZNF528, MANEA, VTA1, FHIP2A, PLS1, ZNF625-ZNF20, FECH, SIKE1, RNF138,
CTD-2561J22.2, TSN, CDC50A, GHITM, MOB4, DNAJA2, SLC35A1, PPP1R9A, GNG12, MYNN, ELOVL7, SCYL2, LZIC, PNRC2, MIER1, NRAS, RABL3, VAMP3, BNIP3P26, LRIF1, SUGT1, SLC35A5, H1-2, ATP6V1A, MIB1,
IMMP2L, GDI2, ALG6, PPA2, TMBIM1, CAPZA1, PI4K2B, MRS2, AP3S1, ZNF451, ZBTB1, ZNF140, TMEM123, PPP2R1A, TES, ALCAM, MYL6, COP1, ASF1A, S100A6, COPB2, SUV39H2, RBM7, MGST3, CPSF2,
AFTPH, IPMK, MORC3, GAPVD1, ZNF148, ZNF229, ECHDC1, ADSS2, MTCH2, ADD3, ATP5F1A, RPAP3, ZNF816-ZNF321P, NIPSNAP3A, ATP6AP2, RP11-317B17.3, DENND1B, PPP1CB, CEP20, DSG2, SLC30A7, STT3A, ZNF730, CGGBP1, DNAJB14,
HSD17B12, CTC-412M14.5, LYPLA1, ARHGAP12, MAT2B, RAB9A, ZNF227, ERGIC2, CD164, ACTR8, ASAH1, RAP1GDS1, SLC71A2, SNX3, RO60, THNSL1, AGPS, NARS2, BNIP3P17, UBXN2B, SET, CTD-2666L21.1, RLIG1, PDIA6, ANKIB1,
YIPF5, WARS2, TBK1, DDX50, NDUFS1, CUL5, NT5C3A, TRAPPC8, ZSCAN9, ARHGEF12, YTHDF2, IVNS1ABP, ADNP2, NFU1, MAN1A2, IBTK, ELMOD2, FAM8A1, GGPS1, BCAP29, SMAP1, RESF1, ATP6V0E1, CPNE3, VN1R85P
